# SUZ12 (part 2 of 2)

Organism: Homo sapiens
Source: Harmonizome dataset ChEA Transcription Factor Targets
Set type: transcription factor
Association: target gene-transcription factor associations from low-throughput or high-throughput transcription factor functional studies
Measurement: association by data aggregation

SUZ12 polycomb repressive complex 2 subunit. This zinc finger gene has been identified at the breakpoints of a recurrent chromosomal translocation reported in endometrial stromal sarcoma. Recombination of these breakpoints results in the fusion of this gene and JAZF1. The protein encoded by this gene contains a zinc finger domain in the C terminus of the coding region. [provided by RefSeq, Jul 2009] (NCBI Entrez Gene Database, 23512)

Genes, continued:
MAMLD1, MAN1A1, MAN1A2, MAN1C1, MAN2A1, MANBA, MANEAL, MANSC1, MAP1A, MAP2K6, MAP3K1, MAP3K10, MAP3K20, MAP3K21, MAP3K5, MAP3K8, MAP3K9, MAP4K4, MAP6, MAP6D1, MAP7, MAP7D1, MAP7D2, MAPK11, MAPK12,
MAPK13, MAPK15, MAPK4, MAPK6, MAPK8IP2, MAPKAPK2, MAPRE2, MAPT, MARCHF3, MARCKS, MARK1, MARVELD3, MAST1, MAST3, MAST4, MATCAP1, MATK, MATN4, MBLAC1, MBNL1, MBNL3, MBOAT1, MBP, MC1R, MC3R,
MC4R, MCAM, MCC, MCHR1, MCIDAS, MCL1, MCOLN1, MCOLN2, MCRIP1, MCTP1, MCUB, MDFI, MDFIC, MDGA1, MDGA2, ME1, ME3, MECOM, MECR, MED12L, MEDAG, MEF2A, MEF2C, MEGF10, MEGF11,
MEGF6, MEGF9, MEI1, MEIOC, MEIS1, MEIS2, MEOX2, MESP1, MESP2, MEST, MET, METRN, METRNL, METTL24, MEX3B, MEX3D, MFAP3L, MFHAS1, MFSD1, MFSD2A, MFSD2B, MFSD6, MGARP, MGAT3, MGAT4A,
MGAT4B, MGAT5B, MGLL, MIA2, MIAT, MICAL2, MICALL1, MICALL2, MID2, MINAR1, MINDY2, MIR17HG, MISO1, MIXL1, MKX, MLF1, MLKL, MLLT3, MLXIPL, MLYCD, MMD, MMD2, MMP12, MMP14, MMP15,
MMP16, MMP17, MMP23B, MMP24, MMP25, MMP28, MMP7, MMP9, MN1, MNX1, MOCOS, MOCS3, MOGAT1, MORC4, MOS, MOXD1, MPDZ, MPG, MPND, MPP2, MPP3, MPPE1, MPPED1, MPPED2, MPST,
MPV17L, MPZ, MPZL2, MRAP2, MRAS, MRC2, MRPL34, MRPL52, MRPS33, MRS2, MSC, MSI1, MSL1, MSRB3, MST1, MSX1, MSX2, MTARC1, MTCL1, MTCL2, MTCL3, MTHFD2L, MTNR1B, MTO1, MTSS1,
MTSS2, MTUS1, MTUS2, MXD4, MXRA8, MYB, MYC, MYCBPAP, MYCL, MYH11, MYL7, MYLIP, MYLK2, MYNN, MYO16, MYO1B, MYO1C, MYO1E, MYO5A, MYO5B, MYOCD, MYOD1, MYORG, MYOZ3, MYPOP,
MYRIP, MYT1L, MZB1, N4BP2, N4BP2L1, NAAA, NAB1, NAB2, NACAD, NACC2, NADK, NAGA, NAGLU, NAGPA, NAGS, NALCN, NALF1, NALF2, NANOS1, NANOS2, NAP1L5, NAPRT, NAT14, NAV1, NAV2,
NBEA, NBL1, NCALD, NCAM1, NCAM2, NCCRP1, NCEH1, NCMAP, NCOA1, NCS1, NDN, NDNF, NDRG1, NDRG3, NDRG4, NDST2, NEBL, NECAB2, NECTIN1, NEDD9, NEFH, NEFL, NEFM, NEGR1, NELL1,
NELL2, NENF, NES, NETO1, NEURL1, NEURL1B, NEURL3, NEUROD1, NEUROD2, NEUROD6, NEUROG1, NEUROG2, NEUROG3, NEXN, NFASC, NFATC1, NFATC2, NFE2L3, NFIA, NFIB, NFIC, NFIL3, NFIX, NFKB2, NFXL1,
NGB, NGEF, NGF, NGFR, NHERF1, NHLH1, NHLH2, NHLRC1, NHS, NHSL2, NHSL3, NIBAN1, NIBAN3, NID1, NIN, NINL, NIPAL1, NIPAL2, NIPAL4, NKAIN1, NKAIN2, NKAIN3, NKAPL, NKD1, NKD2,
NKPD1, NKX1-2, NKX2-1, NKX2-2, NKX2-3, NKX2-4, NKX2-5, NKX2-6, NKX2-8, NKX3-1, NKX3-2, NKX6-1, NKX6-2, NKX6-3, NLGN1, NLGN2, NLRP6, NMBR, NMI, NMNAT2, NMU, NNAT, NOA1, NOD1, NOG,
NOL3, NOL4, NOL4L, NOP14, NOS1, NOS1AP, NOS2, NOTCH2, NOTCH3, NOTO, NOTUM, NPAS1, NPAS2, NPAS3, NPAS4, NPBWR1, NPDC1, NPFFR2, NPHP4, NPHS1, NPHS2, NPM3, NPNT, NPPC, NPR1,
NPR2, NPR3, NPTX1, NPTX2, NPTXR, NPW, NPY, NPY1R, NPY2R, NPY5R, NR2E1, NR2F1, NR2F2, NR2F6, NR3C1, NR3C2, NR4A2, NR4A3, NR5A1, NRARP, NRBP2, NRCAM, NRG3, NRGN, NRIP1,
NRIP3, NRK, NRL, NRN1, NRP1, NRP2, NRROS, NRSN1, NRXN1, NRXN2, NSD2, NSG1, NSMAF, NSUN7, NT5C1A, NT5C2, NT5DC2, NT5E, NTF3, NTF4, NTM, NTN1, NTN3, NTN4, NTNG1,
NTNG2, NTRK1, NTRK2, NTRK3, NTSR1, NTSR2, NUAK1, NUAK2, NUDT16, NUDT17, NWD2, NXF2, NXN, NXNL1, NXNL2, NXPH1, NXPH2, NXPH3, NXPH4, OAF, OBI1, OBSL1, OCEL1, OCLN, OCSTAMP,
OLFM1, OLFM2, OLFML2A, OLFML2B, OLIG1, OLIG2, OLIG3, ONECUT1, ONECUT2, ONECUT3, OPCML, OPRD1, OPTC, OPTN, OR10C1, OR2B11, OR56A3, OSBP2, OSBPL5, OSBPL6, OSGIN2, OSMR, OSR1, OSR2, OTOF,
OTOP1, OTP, OTUB2, OTUD3, OTUD7A, OTULINL, OTX1, OTX2, OTX2-AS1, OVOL1, OVOL2, OXT, OXTR, P2RX2, P2RX5, P2RY1, P2RY2, P3H2, P3H4, P4HA1, P4HA2, P4HA3, P4HTM, PACSIN1, PACSIN3,
PAG1, PAIP1, PAK5, PAK6, PALM2AKAP2, PALMD, PALS1, PALS2, PAM, PANK1, PANK4, PANX1, PANX2, PAPLN, PAPOLB, PAPPA, PAQR4, PAQR5, PAQR6, PAQR8, PAQR9, PARD3, PARD3B, PARD6G, PARM1,
PARP12, PARP8, PARP9, PARVA, PATJ, PAX1, PAX2, PAX3, PAX4, PAX5, PAX6, PAX7, PAX8, PAX9, PBX3, PCARE, PCDH1, PCDH10, PCDH11X, PCDH17, PCDH18, PCDH19, PCDH20, PCDH7, PCDH8,
PCDH9, PCDHA1, PCDHA10, PCDHA11, PCDHA12, PCDHA2, PCDHA3, PCDHA4, PCDHA5, PCDHA6, PCDHA7, PCDHA9, PCDHAC1, PCDHAC2, PCDHB1, PCDHB10, PCDHB11, PCDHB12, PCDHB13, PCDHB14, PCDHB15, PCDHB16, PCDHB17P, PCDHB18P, PCDHB19P,
PCDHB2, PCDHB3, PCDHB4, PCDHB5, PCDHB7, PCDHB8, PCDHB9, PCDHGA10, PCDHGA11, PCDHGA12, PCDHGA2, PCDHGA3, PCDHGA4, PCDHGA5, PCDHGA6, PCDHGA7, PCDHGA8, PCDHGA9, PCDHGB1, PCDHGB2, PCDHGB3, PCDHGB4, PCDHGB5, PCDHGB6, PCDHGB7,
PCDHGC3, PCDHGC4, PCDHGC5, PCED1B, PCGF5, PCLO, PCNX1, PCNX2, PCOLCE2, PCP4L1, PCSK1, PCSK2, PCSK5, PCSK6, PCSK9, PDAP1, PDE10A, PDE11A, PDE1B, PDE1C, PDE2A, PDE3A, PDE3B, PDE4A, PDE4DIP,
PDE5A, PDE6B, PDE8A, PDE8B, PDGFA, PDGFB, PDGFC, PDGFRA, PDIA2, PDIA5, PDIK1L, PDLIM2, PDLIM4, PDX1, PDZD7, PDZRN3, PDZRN4, PEAR1, PEF1, PEG10, PELI2, PENK, PER2, PERP, PEX11A,
PEX2, PEX6, PFDN4, PFKFB3, PFN2, PFN3, PFN4, PGAP1, PGAP4, PGAP6, PGBD5, PGBDF, PGCKA1, PGF, PGK1, PGLYRP2, PGM5, PGR, PHACTR1, PHACTR2, PHACTR3, PHETA1, PHETA2, PHF13, PHF19,
PHF21B, PHF24, PHLDA1, PHLDA2, PHLDA3, PHLDB1, PHLDB2, PHLDB3, PHLPP1, PHLPP2, PHOSPHO1, PHOX2A, PHOX2B, PHPT1, PHYHIP, PI16, PI4K2B, PIANP, PID1, PIEZO2, PIGZ, PIK3AP1, PIK3C2A, PIK3C2B, PIK3C3,
PIK3R5, PIN1P1, PIP4K2A, PIP5K1B, PITPNM1, PITPNM3, PITX1, PITX2, PITX3, PKDCC, PKDREJ, PKIA, PKIB, PKLR, PKNOX2, PKP1, PKP2, PLAAT1, PLAAT3, PLAAT5, PLAGL1, PLAU, PLBD1, PLCB1, PLCD1,
PLCG2, PLCL1, PLCL2, PLCXD3, PLD1, PLD5, PLEK2, PLEKHA2, PLEKHG3, PLEKHG6, PLEKHH1, PLEKHH2, PLEKHH3, PLEKHM2, PLEKHO1, PLIN5, PLK2, PLK3, PLK5, PLLP, PLOD2, PLPP4, PLPP6, PLPPR1, PLPPR4,
PLPPR5, PLS1, PLSCR4, PLVAP, PLXDC2, PLXNA1, PLXNA2, PLXNA4, PLXNC1, PLXND1, PMAIP1, PMEPA1, PMP22, PNMA2, PNMA8B, PNMT, PODN, PODNL1, PODXL, PODXL2, POGK, POLR2B, POLR3GL, POM121, POM121L2,
POMGNT2, PON2, POP5, POPDC1, POPDC3, POU2F3, POU3F1, POU3F2, POU3F3, POU3F4, POU4F1, POU4F2, POU4F3, POU6F1, PPARA, PPARG, PPARGC1B, PPFIA2, PPFIA3, PPIG, PPL, PPM1E, PPM1H, PPM1J, PPM1L,
PPM1N, PPP1R11, PPP1R13B, PPP1R14C, PPP1R16B, PPP1R1B, PPP1R26, PPP1R27, PPP1R36, PPP1R3B, PPP1R3C, PPP1R3D, PPP1R3G, PPP1R9B, PPP2R2B, PPP2R2C, PPP2R5A, PPP3CA, PPP3CC, PPP4R4, PPP6R2, PPT2, PRAG1, PRDM1, PRDM12,
PRDM13, PRDM14, PRDM16, PRDM6, PRDM8, PRELID3A, PREP, PREX1, PREX2, PRICKLE1, PRICKLE2, PRIMA1, PRKAG2, PRKAG3, PRKAR1B, PRKAR2A, PRKAR2B, PRKCA, PRKCB, PRKCE, PRKCH, PRKCQ, PRKD1, PRKG1, PRKG2,
PRLHR, PRLR, PRM1, PRM2, PRMT8, PROC, PROCA1, PROK2, PROKR2, PROM1, PROM2, PROSER2, PROX1, PRPH, PRR15, PRR16, PRR18, PRR23A, PRR5L, PRRT1, PRRT4, PRRX1, PRRX2, PRSS12, PRSS16,
PRSS23, PRSS36, PRSS50, PRTG, PRTN3, PRUNE2, PRXL2A, PSD, PSD2, PSMB6, PSMB8, PSMB9, PSTPIP2, PTBP3, PTCH1, PTCHD1, PTCHD3, PTCHD4, PTF1A, PTGDR, PTGDR2, PTGER2, PTGER3, PTGER4, PTGES3L,
PTGFR, PTGIR, PTGIS, PTGR3, PTGS1, PTGS2, PTH1R, PTH2, PTH2R, PTHLH, PTK2B, PTN, PTP4A2, PTP4A3, PTPDC1, PTPN13, PTPN14, PTPN18, PTPN21, PTPN5, PTPRA, PTPRB, PTPRE, PTPRG, PTPRJ,
PTPRM, PTPRN2, PTPRO, PTPRR, PTPRS, PTPRT, PTPRU, PTPRZ1, PTX3, PUS3, PVALB, PWWP2B, PXDC1, PXDN, PXYLP1, PYGB, PYGL, PYGO1, PYY, QPCT, QRFPR, QSOX1, QSOX2, R3HDM4, RAB11FIP1,
RAB11FIP4, RAB11FIP5, RAB12, RAB15, RAB20, RAB21, RAB23, RAB27B, RAB31, RAB32, RAB34, RAB38, RAB3B, RAB3IP, RAB40B, RAB6B, RAB8B, RABL2A, RAC3, RAI1, RAI14, RAI2, RALYL, RAMP1, RAMP2,
RAP1GAP, RAP1GAP2, RAP1GDS1, RAP2A, RAP2B, RAPGEF4, RAPGEFL1, RARB, RARRES1, RASAL2, RASD1, RASD2, RASEF, RASGEF1B, RASGEF1C, RASGRF1, RASGRF2, RASGRP1, RASIP1, RASL10A, RASL10B, RASL11A, RASL12, RASSF1, RASSF10,
RASSF2, RASSF5, RAX, RBFOX1, RBM24, RBM33, RBM38, RBM43, RBM46, RBM5, RBMX, RBP1, RBP3, RBP4, RBP7, RBPJL, RCAN2, RCOR3, RCSD1, RDH10, REEP1, REL, RELN, REM1, REM2,
REPIN1, RERG, RESP18, RET, RETREG2, REX1BD, RFLNA, RFTN1, RFX4, RFX6, RFXAP, RGL1, RGL3, RGMA, RGMB, RGS10, RGS11, RGS17, RGS19, RGS2, RGS20, RGS6, RGS7, RGS7BP, RGS8,
RGS9BP, RHBDF1, RHBDL3, RHBG, RHCG, RHEB, RHOB, RHOBTB1, RHOBTB3, RHOD, RHOJ, RHOQ, RHPN1, RIBC2, RIC3, RILPL1, RIMBP2, RIMBP3, RIMKLA, RIMKLB, RIMS1, RIMS2, RIMS4, RIN1, RIN3,
RIOX1, RIPK2, RIPK3, RIPK4, RIPOR2, RIPPLY2, RIPPLY3, RLN3, RMDN1, RMST, RND1, RNF123, RNF128, RNF130, RNF144A, RNF144B, RNF150, RNF152, RNF157, RNF180, RNF182, RNF207, RNF208, RNF217, RNF220,
RNF24, RNF39, RNPEPL1, RO60, ROBO2, ROBO3, ROCK2, ROPN1L, ROR1, ROR2, RORA, RORB, RP9, RPH3A, RPH3AL, RPL10L, RPL18A, RPL22L1, RPL28, RPL7, RPRM, RPRML, RPS6KA4, RPS6KL1, RPUSD4,
RRAD, RRAGD, RREB1, RRS1, RSPH6A, RSPO1, RSPO2, RSPO3, RSPO4, RSRC1, RTBDN, RTKN, RTL3, RTL4, RTL5, RTN1, RTN2, RTN4R, RTN4RL1, RTN4RL2, RUBCNL, RUFY4, RUNDC1, RUNDC3B, RUNX1,
RUNX1T1, RUNX2, RUSC1, RUSC2, RXFP3, RXRA, RXRG, RYR2, S1PR1, S1PR3, S1PR5, SACK1D, SACK1F, SACK1G, SACK1H, SALL2, SALL3, SAMD14, SAMD4A, SAMD5, SAP25, SAPCD2, SARM1, SATB1, SATB2,
SAV1, SBSPON, SCAMP1, SCARA3, SCARF1, SCARF2, SCCPDH, SCD, SCG3, SCIN, SCMH1, SCML4, SCN1B, SCN4B, SCN5A, SCN8A, SCN9A, SCNN1A, SCNN1B, SCNN1G, SCO2, SCRN1, SCRT1, SCRT2, SCT,
SCTR, SCUBE1, SCUBE2, SCUBE3, SCX, SDC1, SDC3, SDK1, SDK2, SEC14L2, SEC24B, SEC31B, SEL1L3, SELENON, SELENOO, SELENOV, SEMA3A, SEMA3B, SEMA3C, SEMA3D, SEMA3E, SEMA3F, SEMA4C, SEMA4F, SEMA5A,
SEMA5B, SEMA6A, SEMA6D, SEMA7A, SEPTIN10, SEPTIN3, SEPTIN4, SEPTIN5, SEPTIN8, SEPTIN9, SERF1A, SERINC2, SERINC5, SERP2, SERPINE2, SERPINH1, SERTAD3, SERTAD4, SERTM1, SESN1, SESN3, SESTD1, SETBP1, SETD7, SEZ6,
SEZ6L, SEZ6L2, SFI1, SFMBT1, SFMBT2, SFRP1, SFRP2, SFRP5, SFTPC, SFXN1, SFXN5, SGCB, SGCD, SGCE, SGCZ, SGIP1, SGK1, SGK3, SGPP1, SGPP2, SH2B2, SH2B3, SH2D4A, SH2D5, SH3BP2,
SH3BP5, SH3PXD2B, SH3RF1, SH3RF3, SHANK2, SHANK3, SHB, SHC2, SHC3, SHC4, SHCBP1L, SHD, SHE, SHFL, SHH, SHISA2, SHISA3, SHISA4, SHISA6, SHISA9, SHISAL1, SHISAL2A, SHISAL2B, SHMT2, SHOX2,
SHROOM1, SHTN1, SIAH2, SIDT1, SIM1, SIM2, SIRAL1, SIRPA, SIX1, SIX2, SIX3, SIX5, SIX6, SKAP1, SKI, SKIDA1, SKOR1, SKOR2, SLC10A4, SLC10A7, SLC11A2, SLC12A2, SLC12A5, SLC13A3, SLC13A5,
SLC16A10, SLC16A11, SLC16A12, SLC16A14, SLC16A2, SLC16A8, SLC16A9, SLC17A6, SLC17A7, SLC18A2, SLC18A3, SLC18B1, SLC1A1, SLC1A2, SLC1A4, SLC1A6, SLC22A15, SLC22A17, SLC22A23, SLC22A3, SLC22A4, SLC24A2, SLC24A3, SLC24A4, SLC25A21,
SLC25A23, SLC25A24, SLC25A29, SLC25A31, SLC25A33, SLC26A10P, SLC26A2, SLC26A4, SLC26A5, SLC27A2, SLC27A3, SLC29A4, SLC2A12, SLC2A13, SLC30A10, SLC30A2, SLC30A3, SLC30A4, SLC32A1, SLC34A2, SLC35C1, SLC35D3, SLC35E4, SLC35F1, SLC35F3,
SLC35F4, SLC35G2, SLC36A4, SLC37A4, SLC38A11, SLC38A3, SLC39A3, SLC39A8, SLC41A2, SLC43A1, SLC43A3, SLC44A5, SLC46A2, SLC47A1, SLC47A2, SLC49A3, SLC4A11, SLC4A2, SLC4A4, SLC4A7, SLC4A8, SLC5A1, SLC5A12, SLC5A5, SLC5A8,
SLC60A1, SLC60A2, SLC66A2, SLC68A1, SLC6A1, SLC6A11, SLC6A17, SLC6A2, SLC6A20, SLC6A3, SLC6A4, SLC6A5, SLC6A7, SLC7A1, SLC7A10, SLC7A11, SLC7A14, SLC7A2, SLC7A4, SLC7A6, SLC7A8, SLC8A3, SLC9A2, SLC9A3, SLC9A5,
SLC9A7, SLC9A9, SLC9D1, SLCO1C1, SLCO2A1, SLCO3A1, SLCO5A1, SLFN5, SLIT1, SLIT2, SLIT3, SLITRK1, SLITRK3, SLITRK4, SLITRK5, SLX4, SMAD1, SMAD3, SMAD6, SMAD9, SMARCA2, SMARCA5, SMARCC2, SMARCD3, SMC1B,
SMDT1, SMIM3, SMO, SMOC1, SMOC2, SMOX, SMPD1, SMPD3, SMPDL3A, SMYD2, SNAI1, SNAI2, SNAI3, SNAP25, SNAP91, SNCA, SNCAIP, SNCB, SNED1, SNN, SNORA68, SNORD123, SNORD37, SNPH, SNRK,
SNRNP70, SNTB1, SNTG1, SNX18, SNX22, SNX33, SNX7, SNX8, SOAT1, SOBP, SOCS1, SOCS5, SOCS7, SOD3, SORBS3, SORCS1, SORCS2, SORCS3, SORT1, SOS2, SOST, SOSTDC1, SOWAHA, SOWAHB, SOWAHC,
SOWAHD, SOX1, SOX10, SOX11, SOX13, SOX14, SOX17, SOX18, SOX21, SOX3, SOX30, SOX4, SOX6, SOX7, SOX8, SOX9, SP5, SP6, SP7, SP8, SP9, SPACA1, SPATA18, SPATA2L, SPATA3,
SPATS2L, SPC25, SPDYA, SPECC1, SPEF1, SPEG, SPEN, SPHK1, SPHKAP, SPINK2, SPMAP2L, SPMIP4, SPNS2, SPOCK1, SPOCK2, SPOCK3, SPON1, SPRED3, SPRN, SPRR1B, SPRTN, SPRY1, SPRY4, SPSB1, SPSB4,
SPTB, SPTBN2, SPTBN4, SPTSSB, SQOR, SRD5A2, SRF, SRI, SRMS, SRP9, SRSF12, SSBP2, SSPOP, SSTR1, SSTR2, SSTR3, SSTR4, SSTR5, SSX2IP, ST14, ST3GAL1, ST3GAL3, ST3GAL4, ST3GAL5, ST3GAL6,
ST6GAL2, ST6GALNAC5, ST7, ST8SIA1, ST8SIA2, ST8SIA3, ST8SIA4, ST8SIA5, ST8SIA6, STAC, STAC2, STAMBPL1, STAP2, STARD10, STAT1, STAT5A, STAT5B, STAU2, STBD1, STC2, STEAP1, STEAP4, STIM2, STK10, STK17B,
STK26, STK32B, STK32C, STK33, STK39, STMN3, STOX1, STOX2, STPG4, STRIP2, STRN4, STUM, STX11, STX17, STX3, STXBP1, STXBP5, STXBP5L, STXBP6, SUDS3, SULT4A1, SUN2, SUSD1, SUSD3, SUSD4,
SUSD5, SUSD6, SV2B, SV2C, SVEP1, SWSAP1, SYCE1, SYCP1, SYDE1, SYDE2, SYN2, SYNC, SYNDIG1, SYNDIG1L, SYNE2, SYNGR3, SYNJ2, SYNM, SYNPO, SYNPO2, SYNPO2L, SYPL2, SYT1, SYT10, SYT12,
SYT13, SYT15, SYT16, SYT17, SYT2, SYT6, SYT7, TAC1, TACC1, TACO1, TACR1, TACR3, TACSTD2, TADA1, TAF7L, TAF9B, TAFA1, TAFA2, TAFA3, TAFA4, TAFA5, TAL1, TAL2, TAMALIN, TANC2,
TAP1, TAP2, TAPT1, TARS3, TBC1D1, TBC1D12, TBC1D16, TBC1D24, TBC1D30, TBC1D4, TBC1D8, TBC1D9, TBKBP1, TBR1, TBX1, TBX15, TBX18, TBX2, TBX20, TBX21, TBX22, TBX3, TBX4, TBX5, TBXA2R,
TBXAS1, TBXT, TC2N, TCAM1P, TCAP, TCERG1L, TCF12, TCF15, TCF21, TCF3, TCF7, TCFL5, TCHH, TCP11L1, TDRD1, TDRD5, TDRD6, TDRP, TEAD3, TEAD4, TEC, TEKT2, TEKT4, TEKTL1, TENM4,
TENT4A, TENT4B, TENT5A, TENT5C, TERC, TES, TESC, TEX12, TF, TFAP2A, TFAP2B, TFAP2C, TFAP2D, TFAP2E, TFPI2, TFR2, TGFA, TGFB1, TGFB1I1, TGFB2, TGFBI, TGFBR1, TGFBR2, TGFBR3, TGIF1,
THAP1, THBD, THBS1, THBS4, THEM6, THPO, THRB, THSD7A, THSD7B, THY1, THYN1, TIAM2, TICAM2, TIFA, TIGD5, TIMP2, TIMP3, TIPE3, TIRAP, TLCD3A, TLCD3B, TLCD4, TLL1, TLL2, TLR9,
TLX1, TLX2, TLX3, TM6SF1, TMC7, TMCC2, TMCC3, TMED8, TMEFF2, TMEM102, TMEM108, TMEM114, TMEM116, TMEM117, TMEM120B, TMEM121, TMEM121B, TMEM125, TMEM126B, TMEM130, TMEM131L, TMEM132C, TMEM132D, TMEM132E, TMEM150C,
TMEM151A, TMEM151B, TMEM158, TMEM163, TMEM170B, TMEM171, TMEM178A, TMEM179, TMEM181, TMEM185B, TMEM191C, TMEM196, TMEM198, TMEM200A, TMEM215, TMEM221, TMEM229A, TMEM229B, TMEM238, TMEM25, TMEM255A, TMEM255B, TMEM256, TMEM26, TMEM266,
TMEM35A, TMEM44, TMEM45B, TMEM50B, TMEM52, TMEM54, TMEM59L, TMEM62, TMEM63A, TMEM74, TMEM74B, TMEM80, TMEM9, TMEM91, TMEM98, TMEM9B, TMOD1, TMOD2, TMPRSS2, TMTC1, TMTC2, TNF, TNFAIP2, TNFAIP8, TNFRSF11A,
TNFRSF12A, TNFRSF13C, TNFRSF19, TNFRSF1A, TNFRSF1B, TNFRSF21, TNFRSF25, TNFRSF8, TNFSF11, TNFSF13B, TNFSF9, TNIK, TNP2, TNR, TNRC18, TNS1, TNS2, TNXB, TOB2, TOMM20, TOMM20L, TOP2B, TOP6BL, TOX, TOX3,
TP53I11, TP53I13, TP73, TPBG, TPM1, TPM2, TPMT, TPPP, TPPP3, TRABD2B, TRADD, TRAF1, TRAF4, TRAF5, TRAFD1, TRAM1L1, TRAM2, TRANK1, TRAPPC1, TRAPPC5, TRH, TRHDE, TRIB1, TRIB2, TRIL,
TRIM10, TRIM14, TRIM15, TRIM17, TRIM2, TRIM29, TRIM36, TRIM42, TRIM44, TRIM47, TRIM50, TRIM58, TRIM62, TRIM65, TRIM67, TRIM68, TRIM7, TRIM9, TRIO, TRMT9B, TRNP1, TRPA1, TRPC1, TRPC3, TRPC4,
TRPC5, TRPC6, TRPM2, TRPM6, TRPM7, TRPV4, TSC22D2, TSC22D3, TSHR, TSHZ1, TSHZ2, TSHZ3, TSNAX, TSPAN11, TSPAN12, TSPAN18, TSPAN2, TSPAN33, TSPAN5, TSPAN7, TSPOAP1, TSPYL5, TSSK3, TST, TTBK1,
TTC14, TTC22, TTC34, TTC36, TTC39A, TTC39C, TTC7A, TTC9, TTC9B, TTLL11, TTLL8, TTPA, TTYH2, TUB, TUBA8, TUBB3, TUBB4A, TUBG2, TULP1, TUSC1, TWIST1, TWIST2, TXNDC16, TYMP, TYSND1,
U2AF2, UACA, UAP1L1, UBASH3B, UBD, UBE2E1, UBE2J1, UBE2L3, UBE2Q2, UBE2QL1, UBE3D, UBOX5, UBTD2, UBXN2A, UCHL5, UCN, UCP1, UGCG, UGGT2, UGT1A1, UGT1A3, UGT8, UHRF2, ULK2, UNC13B,
UNC5A, UNC5B, UNC5C, UNC5D, UNC80, UNC93B1, UNCX, UNG, UPB1, URI1, USB1, USH1G, USP18, USP2, USP25, USP31, USP43, USP44, UST, UTP18, UTP25, UTS2R, UVRAG, VAMP5, VANGL1,
VASH1, VASH2, VAT1L, VAV1, VAV2, VAV3, VAX1, VAX2, VCAN, VCPKMT, VEGFC, VEZF1, VEZT, VGF, VGLL2, VGLL3, VIM, VIPR1, VIPR2, VLDLR, VOPP1, VPS4A, VPS9D1, VRTN, VSIG8,
VSIR, VSNL1, VSTM2A, VSTM2B, VSTM2L, VSTM4, VSX1, VSX2, VTN, VWA2, VWA5B2, VWC2, VWC2L, VWCE, VXN, WDCP, WDR45B, WDR54, WDR81, WDR86, WDR93, WFDC3, WHRN, WIF1, WIPF1,
WIZ, WLS, WNK2, WNK4, WNT1, WNT10A, WNT10B, WNT11, WNT16, WNT2, WNT2B, WNT3, WNT3A, WNT4, WNT5A, WNT5B, WNT6, WNT7A, WNT7B, WNT8A, WNT9A, WNT9B, WRAP73, WRNIP1, WSCD1,
WSCD2, WT1, XKR4, XKR7, XPA, XPOT, XRCC3, XYLB, XYLT1, YAF2, YBX2, YIF1A, YIF1B, ZAR1, ZBTB10, ZBTB16, ZBTB18, ZBTB39, ZBTB4, ZBTB42, ZBTB46, ZBTB48, ZBTB7B, ZBTB7C, ZC3H12C,
ZC3HAV1, ZC3HAV1L, ZCCHC14, ZCCHC2, ZDBF2, ZDHHC1, ZDHHC14, ZDHHC17, ZDHHC2, ZDHHC21, ZDHHC22, ZDHHC23, ZEB1, ZEB2, ZFHX3, ZFHX4, ZFP36L1, ZFP36L2, ZFPM1, ZFPM2, ZFTA, ZFYVE16, ZFYVE21, ZFYVE28, ZHX1,
ZHX2, ZHX3, ZIC1, ZIC2, ZIC4, ZIC5, ZKSCAN2, ZKSCAN8, ZMAT3, ZMAT4, ZMIZ1, ZMYND10, ZMYND11, ZMYND15, ZNF22, ZNF248, ZNF25, ZNF276, ZNF277, ZNF316, ZNF318, ZNF319, ZNF354B, ZNF354C, ZNF358,
ZNF362, ZNF365, ZNF385B, ZNF423, ZNF436, ZNF467, ZNF483, ZNF488, ZNF503, ZNF521, ZNF536, ZNF575, ZNF579, ZNF580, ZNF593, ZNF608, ZNF618, ZNF629, ZNF641, ZNF664, ZNF697, ZNF703, ZNF711, ZNF768, ZNF777,
ZNF780A, ZNF786, ZNF800, ZNF804A, ZNF804B, ZNF831, ZNRF1, ZNRF2, ZNRF4, ZPBP2, ZPR1, ZSWIM5, ZSWIM6, ZYX

Link: http://www.ncbi.nlm.nih.gov/gene/23512
